GO term: amino acid binding
Species: Xenopus tropicalis
Database: Gene Ontology annotations
Description: Binding to an amino acid, organic acids containing one or more amino substituents.
Identifier: GO:0016597
Parent terms: is a binding
Child terms with annotated genes: glycine binding (4); arginine binding (2); L-leucine binding (3); L-DOPA binding (3); L-tyrosine binding (3)
Aspect: molecular function
Evidence codes: IBA biological aspect of ancestor; IEA electronic annotation

Genes annotated directly (3):
- cad (carbamoyl-phosphate synthetase 2, aspartate transcarbamylase, and dihydroorotase): enables, IEA
- ddah1 (dimethylarginine dimethylaminohydrolase 1): enables, IBA
- otc (ornithine transcarbamylase): enables, IEA

Further genes annotated to more specific terms (12):
- castor1 (cytosolic arginine sensor for mTORC1 subunit 1)
- glra1 (glycine receptor alpha 1)
- glra2 (glycine receptor alpha 2)
- glra3 (glycine receptor alpha 3)
- gnmt (glycine N-methyltransferase)
- gpr143 (G protein-coupled receptor 143)
- gpr143l (G protein-coupled receptor 143 like)
- LOC100144286
- sesn1 (sestrin 1)
- sesn2 (sestrin 2)
- sesn3 (sestrin 3)
- slc7a6 (solute carrier family 7 (amino acid transporter light chain, y+L system), member 6)
